angiotensin III signaling pathway
Rattus norvegicus, Rat Genome Database Pathway Ontology annotations

Angiotensin III is derived from angiotensin II through the action of aminopeptidase A and in turn is cleaved by aminopeptidase N to generate angiotensin IV. Angiotensin III appears to function in a manner similar to angiotensin II. It plays a role in vasoconstriction and the control of arterial blood pressure. Angiotensin III may be the effective angiotensin peptide in the central nervous system.

Identifier: PW:0000457
Parent terms: is a angiotensin signaling pathway
Child terms with annotated genes: angiotensin III signaling pathway via AT1 receptor (1); angiotensin III signaling pathway via AT2 receptor (2)
Evidence codes: IDA direct assay; TAS traceable author statement

Genes annotated directly (5):
- Agt (angiotensinogen): TAS PMID:11295571
- Agtr1b (angiotensin II receptor, type 1b): TAS PMID:11295571
- Enpep (glutamyl aminopeptidase): IDA PMID:16537183
- Agtr1a (angiotensin II receptor, type 1a): TAS PMID:11295571
- Agtr2 (angiotensin II receptor, type 2): TAS PMID:11295571
